# vanilloid

Organism: Homo sapiens
Source: Harmonizome dataset GeneRIF Biological Term Annotations
Set type: biological term
Association: gene-biological term associations from literature-supported statements describing functions of genes
Measurement: association by literature curation

Genes (11):
NIPSNAP1, TRPV1, TRPV6, ASIC1, TRPV5, TRPV2, UCHL1, NGFR, F2RL1, TRPV4, TRPV3
